Organism: Homo sapiens
Source: DSigDB
Evidence: approved drug, PubChem bioassay activity

Targets (1):
- PTBP1 (polypyrimidine tract binding protein 1)

Compound: sulfadiazine
